Set: ess-2
Species: Caenorhabditis elegans
Database: WormEnrichr library PPI Hubs BioGRID 2018
Set type: interaction partners of the named gene

Genes (12):
- rack-1 (Small ribosomal subunit protein RACK1)
- col-140 (Nematode cuticle collagen N-terminal domain-containing protein)
- unc-57 (Endophilin-A homolog)
- eif-2Balpha (Translation initiation factor eIF2B subunit alpha)
- zfp-3 (C3H1-type domain-containing protein)
- slfl-5 (Tr-type G domain-containing protein)
- eps-8 (SAM domain-containing protein;SH3 domain-containing protein)
- atn-1 (Alpha-actinin, sarcomeric)
- pfd-2 (Prefoldin subunit 2)
- dsh-2 (DiSHevelled related)
- uso-1 (Uso1_p115_head domain-containing protein)
- mpk-1 (Mitogen-activated protein kinase mpk-1)
